Set: KAT2A
Organism: Homo sapiens
Source: Harmonizome dataset ENCODE Transcription Factor Targets (part 2 of 3)
Set type: transcription factor
Association: target gene-transcription factor associations by binding of transcription factor near transcription start site of gene
Measurement: transcription factor DNA-binding by ChIP-seq
K(lysine) acetyltransferase 2A. KAT2A, or GCN5, is a histone acetyltransferase (HAT) that functions primarily as a transcriptional activator. It also functions as a repressor of NF-kappa-B (see MIM 164011) by promoting ubiquitination of the NF-kappa-B subunit RELA (MIM 164014) in a HAT-independent manner (Mao et al., 2009 [PubMed 19339690]).[supplied by OMIM, Sep 2009] (NCBI Entrez Gene Database, 2648)
Link: http://www.ncbi.nlm.nih.gov/gene/2648

Genes, continued:
H6PD, HAAO, HABP4, HACD2, HACD3, HACD4, HACE1, HACL1, HACL2, HADHA, HADHB, HAGH, HAPSTR1, HARBI1, HARS1, HARS2, HAS3, HASPIN, HAT1, HAUS1, HAUS2, HAUS3, HAUS4, HAUS5, HAUS6,
HAUS8, HAX1, HBP1, HBS1L, HCCS, HCFC1, HCFC1R1, HCFC2, HDAC1, HDAC10, HDAC2, HDAC3, HDAC6, HDAC8, HDDC2, HDGF, HDGFL2, HDHD2, HDHD5, HDIP1, HDLBP, HEATR1, HEATR5A, HEATR5B, HEATR6,
HECA, HECTD1, HECTD3, HECTD4, HEG1, HELB, HELLS, HELQ, HELZ, HEMK1, HEMK2, HERC1, HERC2, HERC4, HERPUD1, HERPUD2, HES1, HES5, HES6, HES7, HEXA, HEXIM1, HEXIM2, HGH1, HGS,
HHEX, HIC2, HIF1A, HIF1AN, HIGD1A, HIGD2A, HIKESHI, HINFP, HINT1, HINT2, HINT3, HIP1R, HIPK1, HIPK2, HIPK3, HIRA, HIRIP3, HIVEP1, HIVEP2, HJURP, HK2, HLA-A, HLA-DMA, HLA-DMB, HLA-DQB1,
HLA-E, HLA-G, HLTF, HM13, HMBOX1, HMBS, HMG20A, HMG20B, HMGA1, HMGB1, HMGB2, HMGCL, HMGCR, HMGCS1, HMGN1, HMGN2, HMGN3, HMGN5, HMGXB3, HMGXB4, HMMR, HMOX1, HMOX2, HMX2, HNF1B,
HNRNPA0, HNRNPA1, HNRNPA1P10, HNRNPA2B1, HNRNPA3, HNRNPAB, HNRNPC, HNRNPD, HNRNPDL, HNRNPF, HNRNPH1, HNRNPH3, HNRNPK, HNRNPL, HNRNPM, HNRNPR, HNRNPU, HNRNPUL1, HNRNPUL2, HNRNPUL2-BSCL2, HOMER1, HOMER3, HOOK3, HOXA1, HOXA10,
HOXA3, HOXC4, HOXC5, HOXC6, HOXD4, HOXD8, HP1BP3, HPCA, HPF1, HPRT1, HPS1, HPS4, HPS5, HPS6, HRAS, HROB, HS2ST1, HS3ST3B1, HS6ST1, HSBP1, HSCB, HSD17B12, HSD17B4, HSD17B7, HSD17B8,
HSF1, HSF2BP, HSH2D, HSP90AA1, HSP90AB1, HSP90B1, HSPA13, HSPA14, HSPA4, HSPA4L, HSPA5, HSPA8, HSPA9, HSPB1, HSPB6, HSPB9, HSPBP1, HSPD1, HSPE1, HSPH1, HTATSF1, HTRA2, HTT, HUS1, HUS1B,
HVCN1, HYAL2, HYAL3, HYCC1, HYCC2, HYLS1, HYOU1, HYPK, IARS1, IARS2, IBA57, IBTK, ICAM1, ICAM4, ICAM5, ICE1, ICE2, ICMT, ID1, ID2, ID3, IDE, IDH1, IDH2, IDH3A,
IDH3B, IDH3G, IDI1, IDUA, IER2, IER3, IER5, IER5L, IFFO1, IFI16, IFIT2, IFNAR1, IFNGR1, IFNGR2, IFRD1, IFRD2, IFT122, IFT140, IFT20, IFT22, IFT27, IFT38, IFT46, IFT52, IFT54,
IFT70B, IFT80, IFT88, IFTAP, IGBP1, IGF2BP1, IGF2BP3, IGFALS, IGFBP2, IGHMBP2, IGSF8, IGSF9, IK, IKBIP, IKBKB, IKBKE, IKBKG, IKZF2, IKZF5, IL10RA, IL10RB, IL13, IL15, IL17RA, IL21R,
IL23A, IL27RA, IL2RB, IL2RG, IL3RA, IL4, IL4I1, IL6R, IL6ST, ILF2, ILF3, ILK, ILKAP, ILRUN, IMMP1L, IMMP2L, IMMT, IMP3, IMP4, IMPA1, IMPA2, IMPACT, IMPDH1, IMPDH2, INAFM1,
INCA1, INCENP, INF2, ING1, ING2, ING3, ING4, ING5, INHBE, INIP, INKA1, INKA2, INMT, INO80, INO80B, INO80C, INO80D, INO80E, INPP1, INPP4A, INPP5B, INPP5D, INPP5E, INPP5K, INPPL1,
INSIG1, INSR, INTS1, INTS12, INTS13, INTS14, INTS15, INTS2, INTS3, INTS4, INTS5, INTS6, INTS6L, INTS7, INTS9, INVS, IP6K3, IPO11, IPO13, IPO4, IPO5, IPO7, IPO8, IPO9, IPPK,
IQCB1, IQCH, IQCK, IQGAP1, IQGAP2, IQGAP3, IQSEC1, IRAG2, IRAK1, IRAK1BP1, IRAK2, IREB2, IRF1, IRF2, IRF2BP1, IRF2BP2, IRF2BPL, IRF3, IRF4, IRF5, IRF9, IRGC, IRGQ, IRS2, ISCA1,
ISCA2, ISCU, ISG20L2, ISOC1, IST1, ISY1, ISY1-RAB43, ISYNA1, ITCH, ITFG1, ITFG2, ITGA3, ITGA4, ITGAL, ITGAV, ITGB1, ITGB1BP1, ITGB3BP, ITGB5, ITM2B, ITM2C, ITPA, ITPKA, ITPKC, ITPR1,
ITPR3, ITPRID2, ITPRIPL1, ITSN1, ITSN2, IVD, IVNS1ABP, IWS1, IZUMO1, IZUMO4, JADE2, JAG1, JAGN1, JAK1, JAK2, JARID2, JDP2, JKAMP, JMJD4, JMJD6, JMJD8, JOSD2, JPT1, JPT2, JRK,
JTB, JUN, JUNB, JUND, KANSL1, KANSL2, KARS1, KAT14, KAT2A, KAT2B, KAT5, KAT6A, KAT6B, KAT7, KAT8, KATNA1, KATNAL1, KATNB1, KATNBL1, KATNIP, KBTBD2, KBTBD3, KBTBD4, KBTBD7, KBTBD8,
KCNC3, KCNH4, KCNK5, KCNQ1OT1, KCNQ5, KCTD10, KCTD11, KCTD13, KCTD15, KCTD18, KCTD2, KCTD20, KCTD21, KCTD3, KCTD5, KCTD9, KDELR1, KDELR2, KDM2A, KDM2B, KDM3A, KDM3B, KDM4A, KDM4B, KDM4D,
KDM5A, KDM5B, KDM5C, KDM5D, KDM6A, KDM6B, KDM8, KEAP1, KGD4, KHDC4, KHDRBS1, KHNYN, KHSRP, KIAA0232, KIAA0319L, KIAA0586, KIAA0825, KIAA1143, KIAA1191, KIAA1328, KIAA2013, KICS2, KIF11, KIF13B, KIF15,
KIF16B, KIF18A, KIF18B, KIF1B, KIF1C, KIF20A, KIF20B, KIF21B, KIF22, KIF23, KIF24, KIF27, KIF2A, KIF2C, KIF3B, KIF3C, KIF4A, KIF5B, KIF7, KIF9, KIFAP3, KIFBP, KIFC1, KIN, KIZ,
KLC1, KLC2, KLC4, KLF10, KLF11, KLF13, KLF16, KLF6, KLF7, KLHDC1, KLHDC10, KLHDC2, KLHDC3, KLHDC4, KLHDC8B, KLHL10, KLHL11, KLHL12, KLHL15, KLHL17, KLHL18, KLHL2, KLHL20, KLHL21, KLHL24,
KLHL26, KLHL27, KLHL28, KLHL42, KLHL7, KLHL8, KLHL9, KLK4, KMT2A, KMT2B, KMT2C, KMT2E, KMT5A, KMT5B, KMT5C, KNL1, KNOP1, KNSTRN, KNTC1, KPNA1, KPNA2, KPNA3, KPNA4, KPNA6, KPNB1,
KPTN, KRABD3, KRAS, KRCC1, KRIT1, KRR1, KRT18, KRT36, KRT7, KRT8, KRT80, KRTCAP2, KSR1, KSR2, KTI12, KXD1, KYAT1, KYAT3, L2HGDH, L3HYPDH, L3MBTL2, LACTB2, LAGE3, LAMP1, LAMTOR1,
LAMTOR2, LAMTOR3, LAMTOR4, LAMTOR5, LANCL1, LANCL2, LAP3, LAPTM4A, LAPTM5, LARP1, LARP4, LARP4B, LARP7, LARS1, LAS1L, LASP1, LAT2, LATS1, LBH, LBR, LCLAT1, LCMT1, LCMT2, LCORL, LCP1,
LDAH, LDB1, LDHA, LDHB, LDLR, LEMD2, LEMD3, LENG1, LENG8, LENG9, LEO1, LEPROT, LEPROTL1, LETM1, LETM2, LETMD1, LGALS1, LGALS8, LGALSL, LGR4, LHX2, LIAS, LIG1, LIG3, LIG4,
LIMA1, LIMD1, LIMD2, LIMK2, LIMS1, LIN37, LIN52, LIN7C, LIN9, LINC00273, LINC00466, LINC00526, LINC01465, LINS1, LIPH, LITAF, LIX1L, LLGL1, LLGL2, LLPH, LMAN1, LMAN2, LMAN2L, LMBR1L, LMBRD2,
LMF1, LMF2, LMLN, LMNA, LMNB1, LMNB2, LMNTD2, LMO4, LMTK3, LNPEP, LNPK, LNX1, LNX2, LOC100129361, LOC100131564, LOC100133315, LOC100287944, LOC100288181, LOC100289361, LOC100289511, LOC100505767, LOC100506746, LOC100507217, LOC100507373, LOC100630918,
LOC102288414, LOC145783, LOC256880, LOC283710, LOC286190, LOC344967, LOC440600, LOC644656, LOC81691, LOH12CR2, LONP1, LONP2, LOXL3, LPAR2, LPCAT3, LPCAT4, LPGAT1, LPIN1, LPIN2, LRBA, LRCH1, LRCH3, LRCH4, LRIF1, LRIG2,
LRP10, LRP11, LRP6, LRP8, LRPPRC, LRR1, LRRC1, LRRC14, LRRC24, LRRC28, LRRC32, LRRC40, LRRC41, LRRC45, LRRC46, LRRC47, LRRC56, LRRC57, LRRC58, LRRC59, LRRC70, LRRC75A, LRRC8A, LRRC8B, LRRC8C,
LRRC8D, LRRCC1, LRRFIP2, LRRIQ3, LRSAM1, LRTOMT, LRWD1, LSG1, LSM1, LSM10, LSM12, LSM14A, LSM14B, LSM2, LSM3, LSM4, LSM5, LSM6, LSM7, LSP1, LSS, LST1, LTA, LTA4H, LTAP1,
LTB, LTN1, LTO1, LTV1, LUC7L, LUC7L2, LUC7L3, LXN, LY6E, LY75, LYAR, LYL1, LYN, LYPLA2, LYRM1, LYRM2, LYRM4, LYRM7, LYSET, LYSMD1, LYSMD2, LYSMD3, LYST, LZIC, LZTFL1,
LZTR1, LZTS3, M6PR, MACIR, MACO1, MACROD1, MACROH2A1, MAD2L1, MAD2L1BP, MAD2L2, MADD, MAEA, MAF1, MAFF, MAFG, MAFK, MAGEB3, MAGED1, MAGEH1, MAGI3, MAGOH, MAGOHB, MAGT1, MAIP1, MAK16,
MALAT1, MALSU1, MALT1, MAML1, MAML3, MAN1A1, MAN1A2, MAN1B1, MAN2B2, MAN2C1, MANBA, MANBAL, MANF, MAP10, MAP1LC3B, MAP1S, MAP2K1, MAP2K2, MAP2K3, MAP2K4, MAP2K5, MAP2K6, MAP2K7, MAP3K10, MAP3K11,
MAP3K12, MAP3K14, MAP3K2, MAP3K3, MAP3K4, MAP3K5, MAP3K6, MAP3K7, MAP3K8, MAP4, MAP4K1, MAP4K2, MAP4K4, MAP4K5, MAP7D1, MAPDA, MAPK1, MAPK14, MAPK1IP1L, MAPK3, MAPK6, MAPK8, MAPK8IP3, MAPKAP1, MAPKAPK5,
MARCHF5, MARCHF6, MARCHF7, MARCKS, MARCKSL1, MARF1, MARK2, MARK3, MARS1, MARS2, MAST2, MASTL, MAT2A, MATCAP1, MATCAP2, MATR3, MAU2, MAVS, MAX, MAZ, MBD1, MBD2, MBD3, MBD4, MBD5,
MBD6, MBIP, MBLAC2, MBNL1, MBNL2, MBNL3, MBOAT7, MBP, MBTD1, MBTPS1, MBTPS2, MCAT, MCCC1, MCCC2, MCEE, MCFD2, MCL1, MCM10, MCM2, MCM3, MCM3AP, MCM4, MCM5, MCM6, MCM7,
MCM8, MCM9, MCMBP, MCOLN1, MCOLN2, MCRIP1, MCRIP2, MCRS1, MCTS1, MCU, MDC1, MDFIC, MDH1, MDH1B, MDH2, MDK, MDM2, MDM4, MDN1, MDP1, ME1, ME2, MEA1, MEAF6, MEAK7,
MECP2, MECR, MED1, MED10, MED11, MED12, MED13L, MED14, MED15, MED17, MED18, MED19, MED20, MED22, MED23, MED24, MED25, MED26, MED27, MED28, MED29, MED30, MED31, MED4, MED6,
MED7, MED8, MED9, MEF2A, MEF2D, MEGF8, MEIOB, MEIS1, MEIS2, MEIS3, MELK, MELTF-AS1, MEMO1, MEN1, MEOX1, MEPCE, MESD, METAP1, METAP1D, METAP2, METTL1, METTL13, METTL14, METTL15, METTL16,
METTL17, METTL18, METTL21A, METTL23, METTL25, METTL25B, METTL26, METTL2A, METTL3, METTL5, METTL6, METTL8, METTL9, MEX3A, MEX3B, MEX3C, MEX3D, MFAP1, MFAP3, MFF, MFN1, MFN2, MFSD1, MFSD11, MFSD12,
MFSD2A, MFSD8, MGA, MGAT1, MGAT2, MGAT4B, MGME1, MGMT, MGST3, MIA2, MIB2, MICAL1, MICALL1, MICOS10, MICOS13, MICU2, MICU3, MID1IP1, MIDEAS, MIDN, MIEF1, MIEF2, MIER1, MIER2, MIF,
MIGA1, MIGA2, MIIP, MIMS1, MINDY1, MINK1, MINPP1, MIOS, MIPEP, MIPOL1, MIR1204, MIR1292, MIR132, MIR142, MIR148A, MIR150, MIR1538, MIR155, MIR155HG, MIR17, MIR17HG, MIR181A2HG, MIR183, MIR18A, MIR1908,
MIR191, MIR19A, MIR19B1, MIR20A, MIR21, MIR210, MIR212, MIR217, MIR219A1, MIR22HG, MIR2861, MIR3064, MIR3143, MIR3153, MIR3175, MIR3184, MIR3188, MIR3190, MIR3191, MIR3193, MIR320A, MIR345, MIR3648-1, MIR3652, MIR3687-1,
MIR3912, MIR3917, MIR3960, MIR423, MIR425, MIR4273, MIR4426, MIR4466, MIR4505, MIR4515, MIR4522, MIR4523, MIR4530, MIR4734, MIR4736, MIR4738, MIR4741, MIR4754, MIR484, MIR5047, MIR5100, MIR611, MIR632, MIR636, MIR638,
MIR659, MIR663A, MIR663B, MIR718, MIR760, MIR762, MIR9-2, MIR92B, MIR96, MIRLET7I, MIS12, MIS18A, MIS18BP1, MITD1, MITF, MIX23, MKI67, MKKS, MKLN1, MKRN1, MKRN2, MLEC, MLF2, MLH1, MLH3,
MLLT1, MLLT10, MLLT10P1, MLLT11, MLLT3, MLLT6, MLST8, MLYCD, MMAA, MMAB, MMACHC, MMADHC, MMGT1, MMS19, MMS22L, MMUT, MNAT1, MND1, MNS1, MNT, MOAP1, MOB1A, MOB1B, MOB2, MOB3A,
MOB3B, MOB3C, MOB4, MOCS1, MOCS2, MOCS3, MOGS, MON1A, MON1B, MORC2, MORC3, MORF4L1, MORF4L2, MORN1, MORN2, MOSMO, MOSPD1, MOSPD2, MOSPD3, MPC1, MPC2, MPDU1, MPG, MPHOSPH10, MPHOSPH8,
MPHOSPH9, MPI, MPLKIP, MPND, MPP1, MPP2, MPPE1, MPRIP, MPST, MPV17L2, MPZ, MPZL3, MRE11, MREG, MRFAP1, MRGBP, MRM1, MRM2, MRM3, MRNIP, MROH1, MROH2A, MROH8, MRPL1, MRPL10,
MRPL11, MRPL12, MRPL13, MRPL14, MRPL15, MRPL16, MRPL17, MRPL18, MRPL19, MRPL2, MRPL20, MRPL21, MRPL23, MRPL24, MRPL27, MRPL28, MRPL3, MRPL30, MRPL32, MRPL33, MRPL34, MRPL35, MRPL36, MRPL37, MRPL38,
MRPL39, MRPL4, MRPL40, MRPL41, MRPL42, MRPL43, MRPL44, MRPL46, MRPL47, MRPL48, MRPL49, MRPL50, MRPL51, MRPL52, MRPL53, MRPL54, MRPL55, MRPL57, MRPL58, MRPL9, MRPS10, MRPS11, MRPS12, MRPS14, MRPS15,
MRPS16, MRPS17, MRPS18A, MRPS18B, MRPS18C, MRPS2, MRPS21, MRPS22, MRPS23, MRPS25, MRPS26, MRPS27, MRPS28, MRPS30, MRPS31, MRPS33, MRPS34, MRPS35, MRPS5, MRPS6, MRPS7, MRPS9, MRRF, MRS2, MRTFA,
MRTFB, MRTO4, MS4A1, MS4A18, MSANTD2, MSH2, MSH3, MSH4, MSH5, MSH6, MSI2, MSL1, MSL2, MSL3, MSMO1, MSN, MSRB1, MST1, MSTO1, MT2A, MTA1, MTA2, MTA3, MTARC2, MTBP,
MTCH1, MTCH2, MTCP1, MTDH, MTERF2, MTERF3, MTERF4, MTF1, MTF2, MTFP1, MTFR1, MTFR1L, MTFR2, MTG1, MTG2, MTHFD1, MTHFD1L, MTHFD2, MTHFR, MTHFS, MTHFSD, MTIF2, MTIF3, MTMR1, MTMR10,
MTMR12, MTMR14, MTMR2, MTMR4, MTMR6, MTMR9, MTNAP1, MTO1, MTOR, MTPAP, MTPN, MTR, MTRES1, MTREX, MTRF1, MTRF1L, MTRFR, MTRNR2L1, MTRR, MTTP, MTX1, MTX2, MTX3, MUC1, MUL1,
MUS81, MUTYH, MVB12A, MVB12B, MVK, MX2, MXD1, MXD3, MXD4, MYBBP1A, MYBL1, MYBL2, MYBPC1, MYC, MYCBP, MYD88, MYDGF, MYG1, MYH13, MYH9, MYL12A, MYL12B, MYL4, MYL6, MYL6B,
MYLIP, MYNN, MYO19, MYO1C, MYO1E, MYO1G, MYO5A, MYO6, MYO9A, MYO9B, MYORG, MYSM1, MYZAP, MZB1, MZF1, MZT1, MZT2A, N4BP1, N4BP2, N4BP2L1, N4BP2L2, N4BP3, NAA10, NAA15, NAA16,
NAA20, NAA25, NAA30, NAA35, NAA38, NAA40, NAA50, NAA60, NAA80, NAB2, NABP1, NABP2, NACA, NACC1, NADK, NADK2, NAF1, NAGK, NAGPA, NANOS1, NANP, NANS, NAP1L1, NAP1L2, NAP1L4,
NAPA, NAPEPLD, NAPG, NAPSA, NARF, NARS1, NASP, NAT10, NAT2, NAT8, NAT9, NATD1, NAXD, NAXE, NBAS, NBEAL1, NBN, NBR1, NCAPD2, NCAPD3, NCAPG, NCAPG2, NCAPH, NCAPH2, NCBP1,
NCBP2, NCBP3, NCDN, NCEH1, NCF4, NCK1, NCK2, NCLN, NCOA2, NCOA3, NCOA5, NCOR2, NCSTN, NDC1, NDC80, NDE1, NDEL1, NDFIP1, NDFIP2, NDOR1, NDRG1, NDRG3, NDST2, NDUFA1, NDUFA10,
NDUFA11, NDUFA12, NDUFA13, NDUFA2, NDUFA3, NDUFA5, NDUFA6, NDUFA7, NDUFA9, NDUFAB1, NDUFAF1, NDUFAF2, NDUFAF3, NDUFAF4, NDUFAF5, NDUFAF7, NDUFAF8, NDUFB10, NDUFB11, NDUFB2, NDUFB3, NDUFB4, NDUFB5, NDUFB6, NDUFB7,
NDUFB8, NDUFB9, NDUFC1, NDUFC2, NDUFS1, NDUFS2, NDUFS3, NDUFS4, NDUFS5, NDUFS6, NDUFS7, NDUFS8, NDUFV1, NDUFV2, NDUFV3, NEAT1, NECAP1, NECAP2, NEDD1, NEDD4, NEDD8, NEDD9, NEIL1, NEIL3, NEK1,
NEK4, NEK6, NEK9, NELFA, NELFB, NELFCD, NELFE, NEMF, NEMP1, NEMP2, NEU1, NEURL4, NF1, NF2, NFAT5, NFATC1, NFATC2IP, NFATC3, NFE2L1, NFE2L2, NFKB1, NFKB2, NFKBIA, NFKBIB, NFKBID,
NFKBIE, NFKBIL1, NFKBIZ, NFRKB, NFS1, NFX1, NFXL1, NFYA, NFYB, NGDN, NGLY1, NGRN, NHEJ1, NHERF1, NHLRC2, NHLRC3, NHP2, NIBAN1, NIBAN3, NICN1, NIF3L1, NIFK, NIN, NINJ1, NINL,
NIP7, NIPA2, NIPBL, NIPSNAP2, NIT1, NKAP, NKAPD1, NKAPL, NKIRAS1, NKIRAS2, NKRF, NKTR, NLE1, NLK, NLN, NLRX1, NMD3, NME1, NME2, NME3, NME6, NME7, NMNAT1, NMRK1, NMT1,
NMT2, NNT, NOA1, NOAZFP, NOC3L, NOC4L, NOCT, NOD1, NOD2, NOL10, NOL11, NOL12, NOL4L, NOL6, NOL7, NOL8, NOL9, NOLC1, NOM1, NONO, NOP10, NOP14, NOP16, NOP2, NOP53,
NOP56, NOP58, NOP9, NOPCHAP1, NOSIP, NOSTRIN, NOTCH1, NOTCH2, NOXA1, NOXO1, NPAT, NPC2, NPEPL1, NPHP1, NPLOC4, NPM1, NPM3, NPPB, NPRL2, NPRL3, NPTN, NPTXR, NQO2, NR1D1, NR1D2,
NR1H2, NR1H3, NR2C1, NR2C2, NR2F1, NR2F6, NR4A1, NR4A2, NR6A1, NRARP, NRAS, NRBF2, NRBP1, NRDC, NRDE2, NRF1, NRM, NRON, NRP2, NRROS, NSA2, NSD2, NSD3, NSFL1C, NSL1,
NSMCE1, NSMCE2, NSMCE3, NSMCE4A, NSRP1, NSUN2, NSUN3, NSUN5, NSUN6, NT5C, NT5C3A, NT5C3B, NT5DC1, NT5DC3, NT5M, NTAN1, NTHL1, NTMT1, NTPCR, NUAK1, NUB1, NUBP1, NUBP2, NUBPL, NUCB1,
NUCKS1, NUCLEOLIN, NUDC, NUDCD1, NUDCD2, NUDCD3, NUDT1, NUDT13, NUDT16, NUDT16L1, NUDT18, NUDT19, NUDT2, NUDT21, NUDT22, NUDT3, NUDT4, NUDT5, NUDT6, NUDT8, NUDT9, NUF2, NUFIP1, NUFIP2, NUMA1,
NUMBL, NUP107, NUP133, NUP153, NUP155, NUP160, NUP188, NUP205, NUP210, NUP214, NUP35, NUP37, NUP42, NUP43, NUP50, NUP54, NUP58, NUP62, NUP85, NUP88, NUP93, NUP98, NUS1, NUSAP1, NUTF2,
NVL, NXF1, NXN, NXPE3, NXT1, NXT2, OARD1, OAT, OAZ1, OAZ2, OBI1, OCIAD1, ODAD3, ODC1, ODF2, ODF2L, ODR4, OFD1, OGA, OGDH, OGFOD1, OGFOD2, OGFR, OGG1, OGT,
OIP5, OLA1, OLFML3, OMA1, OPA1, OPA3, OPN3, OPTN, ORAI1, ORAI3, ORC1, ORC2, ORC3, ORC4, ORC5, ORC6, ORMDL1, ORMDL2, ORMDL3, OS9, OSBP, OSBPL11, OSBPL1A, OSBPL2, OSBPL7,
OSBPL8, OSCAR, OSCP1, OSER1, OSGEP, OSGEPL1, OSGIN2, OSMR, OST4, OSTF1, OSTM1, OTUB1, OTUD3, OTUD4, OTUD5, OTUD6B, OTUD7B, OTULIN, OVCA2, OXA1L, OXCT1, OXLD1, OXNAD1, OXSM, OXSR1,
P2RX3, P2RX4, P3H1, P4HA1, P4HB, P4HTM, PA2G4, PABIR1, PABIR2, PABPC1, PABPC4, PABPN1, PACC1, PACRG, PACRGL, PACS2, PACSIN1, PAF1, PAFAH1B1, PAFAH1B2, PAFAH2, PAGR1, PAICS, PAIP1, PAIP2,
PAIP2B, PAK1IP1, PAK2, PAK4, PALB2, PALD1, PALM2AKAP2, PALS1, PAM16, PAN2, PAN3, PANK1, PANK2, PANK3, PANK4, PANX1, PAPOLA, PAPOLG, PAPSS1, PAQR8, PARD3B, PARG, PARK7, PARL, PARN,
PARP1, PARP11, PARP14, PARP2, PARP3, PARP6, PARP9, PARPBP, PARS2, PASK, PATL1, PATZ1, PAWR, PAXBP1, PAXIP1, PAXX, PBDC1, PBK, PBLD, PBRM1, PBX3, PC, PCBP1, PCBP1-AS1, PCBP2,
PCBP4, PCCA, PCCB, PCDH10, PCED1A, PCED1B, PCF11, PCGF1, PCGF2, PCGF3, PCGF5, PCGF6, PCID2, PCIF1, PCK2, PCLAF, PCM1, PCMT1, PCMTD2, PCNA, PCNA-AS1, PCNP, PCNT, PCNX3, PCSK4,
PCSK7, PCYOX1L, PCYT1A, PCYT2, PDAP1, PDCD1, PDCD10, PDCD11, PDCD2, PDCD2L, PDCD4, PDCD5, PDCD6, PDCD6IP, PDCD7, PDCL, PDCL3, PDE12, PDE3B, PDE4DIP, PDE6D, PDE8A, PDF, PDGFA, PDGFC,
PDHB, PDIA3, PDIA4, PDIA6, PDIK1L, PDK1, PDK3, PDLIM5, PDLIM7, PDP1, PDP2, PDPK1, PDPR, PDRG1, PDS5A, PDSS1, PDSS2, PDXDC1, PDXP, PDZD11, PDZD8, PEA15, PEAK1, PECR, PEDS1,
PEF1, PELI1, PELO, PELP1, PEPD, PER1, PER2, PES1, PET100, PET117, PEX1, PEX11A, PEX11B, PEX12, PEX13, PEX14, PEX16, PEX19, PEX2, PEX26, PEX3, PEX6, PEX7, PFAS, PFDN1,
PFDN2, PFDN5, PFDN6, PFKFB1, PFKFB3, PFKFB4, PFKM, PFKP, PFN1, PFN2, PGAM5, PGAP3, PGAP6, PGBD4, PGD, PGGT1B, PGLS, PGM2L1, PGM3, PGP, PGPEP1, PGRMC1, PGRMC2, PGS1, PHACTR4,
PHAF1, PHB1, PHB2, PHC3, PHETA1, PHF10, PHF12, PHF13, PHF14, PHF19, PHF2, PHF20L1, PHF21A, PHF21B, PHF23, PHF5A, PHF6, PHF7, PHF8, PHGDH, PHIP, PHKB, PHLDA1, PHLDA2, PHLDA3,
PHLPP1, PHLPP2, PHOSPHO2, PHPT1, PHRF1, PHTF1, PHTF2, PHYH, PHYKPL, PI4K2A, PI4K2B, PI4KA, PI4KB, PIAS1, PIAS2, PIAS3, PIAS4, PIBF1, PICALM, PICK1, PIDD1, PIERCE1, PIERCE2, PIF1, PIGB,
PIGC, PIGF, PIGG, PIGK, PIGL, PIGM, PIGN, PIGO, PIGP, PIGQ, PIGT, PIGU, PIGV, PIGW, PIGY, PIH1D1, PIH1D2, PIK3AP1, PIK3C2A, PIK3C2B, PIK3C3, PIK3CD, PIK3R1, PIK3R2, PIK3R4,
PIK3R6, PIKFYVE, PIM1, PIM2, PIM3, PIMREG, PIN4, PINLYP, PINX1, PIP4K2A, PIP4K2B, PIP4K2C, PIP4P1, PIP4P2, PISD, PITHD1, PITPNA, PITPNB, PITPNC1, PITPNM1, PJA1, PJA2, PJVK, PKD1, PKM,
PKMYT1, PKN1, PKN2, PKN3, PKNOX1, PLA2G12A, PLA2G15, PLA2G6, PLAA, PLAAT4, PLAG1, PLAGL2, PLBD2, PLCD3, PLCG1, PLCG2, PLCL1, PLCL2, PLD3, PLEC, PLEK, PLEKHA1, PLEKHA2, PLEKHA3, PLEKHF2,
PLEKHG2, PLEKHH3, PLEKHJ1, PLEKHM1, PLEKHM2, PLEKHM3, PLEKHO2, PLIN3, PLK1, PLK2, PLK4, PLOD3, PLP2, PLPBP, PLPP1, PLPP6, PLPP7, PLRG1, PLSCR1, PLSCR2, PLSCR3, PLXDC1, PLXNA3, PLXNC1, PLXND1,
PMAIP1, PMEL, PMEPA1, PMF1, PMM2, PMPCA, PMPCB, PMS1, PMS2, PNISR, PNKD, PNKP, PNN, PNO1, PNP, PNPLA2, PNPLA6, PNPLA7, PNPLA8, PNRC1, PNRC2, POC1A, POC1B, POC5, POFUT1,
POFUT2, POFUT4, POGLUT1, POGLUT2, POGZ, POLA1, POLA2, POLB, POLD1, POLD3, POLD4, POLDIP2, POLDIP3, POLE, POLE2, POLE3, POLE4, POLG, POLG2, POLH, POLI, POLK, POLL, POLM, POLN,
POLQ, POLR1A, POLR1B, POLR1C, POLR1D, POLR1F, POLR1G, POLR1H, POLR1HASP, POLR2A, POLR2B, POLR2C, POLR2D, POLR2E, POLR2H, POLR2I, POLR2J, POLR2K, POLR2L, POLR2M, POLR3A, POLR3B, POLR3C, POLR3D, POLR3F,
POLR3G, POLR3GL, POLRMT, POM121, POMGNT1, POMK, POMP, POMT1, POMT2, PON2, POP1, POP4, POP7, POR, POT1, POU2AF1, POU2F1, POU2F2, PPA2, PPAN, PPAT, PPCDC, PPCS, PPDPF, PPFIBP1,
PPHLN1, PPIA, PPIB, PPID, PPIE, PPIF, PPIG, PPIH, PPIL1, PPIL2, PPIL3, PPIL4, PPIP5K2, PPM1A, PPM1B, PPM1D, PPM1F, PPM1G, PPM1J, PPM1L, PPM1M, PPME1, PPOX, PPP1CA, PPP1CC,
PPP1R10, PPP1R11, PPP1R12A, PPP1R12B, PPP1R12C, PPP1R13L, PPP1R14B, PPP1R15A, PPP1R15B, PPP1R16A, PPP1R16B, PPP1R18, PPP1R2, PPP1R21, PPP1R27, PPP1R35, PPP1R37, PPP1R3E, PPP1R3F, PPP1R7, PPP1R8, PPP1R9B, PPP2CA, PPP2CB, PPP2R1A,
PPP2R1B, PPP2R2A, PPP2R2D, PPP2R3C, PPP2R5A, PPP2R5B, PPP2R5D, PPP2R5E, PPP3CA, PPP3CB, PPP3CC, PPP4C, PPP4R1, PPP4R3A, PPP4R3B, PPP5C, PPP6C, PPP6R1, PPP6R3, PPRC1, PPT1, PPTC7, PPWD1, PQBP1, PRADC1,
PRAF2, PRAMEF8, PRC1, PRCC, PRCP, PRDM11, PRDM2, PRDM4, PRDM9, PRDX1, PRDX2, PRDX4, PRDX5, PRDX6, PREB, PRELID1, PRELID3A, PRELID3B, PREPL, PREX1, PRH1-PRR4, PRIM1, PRIM2, PRIMPOL, PRKAA1,
PRKAB1, PRKAB2, PRKACA, PRKACB, PRKAG1, PRKAG2, PRKAR1A, PRKCA, PRKCB, PRKCD, PRKCE, PRKCG, PRKCI, PRKCSH, PRKCZ, PRKD2, PRKDC, PRKN, PRKRA, PRKRIP1, PRKX, PRMT1, PRMT2IP, PRMT3, PRMT5,
PRMT6, PRMT7, PRNP, PRORP, PROSER1, PRP4K, PRPF18, PRPF19, PRPF3, PRPF31, PRPF38A, PRPF38B, PRPF39, PRPF4, PRPF40A, PRPF40B, PRPF6, PRPF8, PRPS2, PRPSAP1, PRPSAP2, PRR11, PRR12, PRR14, PRR14L,
PRR29, PRR3, PRR5, PRRC2A, PRRC2B, PRRC2C, PRRG2, PRUNE1, PRXL2C, PSAT1, PSCA, PSD, PSD4, PSEN1, PSENEN, PSIP1, PSKH1, PSMA1, PSMA2, PSMA3, PSMA3-AS1, PSMA5, PSMA6, PSMA7, PSMB1,
PSMB10, PSMB2, PSMB3, PSMB4, PSMB5, PSMB6, PSMB7, PSMB8, PSMB9, PSMC2, PSMC3, PSMC3IP, PSMC4, PSMC5, PSMC6, PSMD1, PSMD10, PSMD11, PSMD12, PSMD13, PSMD14, PSMD2, PSMD3, PSMD4, PSMD5,
PSMD6, PSMD7, PSMD8, PSMD9, PSME1, PSME2, PSME3, PSME3IP1, PSME4, PSMF1, PSMG1, PSMG2, PSMG3, PSMG4, PSPC1, PSPH, PTAR1, PTBP1, PTBP2, PTBP3, PTCD1, PTCD2, PTCD3, PTCH1, PTDSS1,
PTEN, PTER, PTGER4, PTGES2, PTGES3, PTGIR, PTGR2, PTGR3, PTGS2, PTMA, PTOV1, PTP4A1, PTP4A2, PTP4A3, PTPA, PTPMT1, PTPN1, PTPN11, PTPN12, PTPN2, PTPN22, PTPN23, PTPN3, PTPN6, PTPN7,
PTPN9, PTPRA, PTPRCAP, PTPRJ, PTPRS, PTPRVP, PTRH1, PTRH2, PTRHD1, PTS, PTTG1IP, PUF60, PUM1, PUM2, PUM3, PURA, PURB, PURG, PUS1, PUS10, PUS3, PVT1, PWP1, PWP2, PWWP2A,
PXMP2, PXYLP1, PYCR2, PYGB, PYGO2, PYM1, PYROXD1, PYURF, QARS, QKI, QNG1, QPCTL, QRICH1, QRSL1, QSER1, QSOX2, QTRT2, R3HCC1L, R3HDM1, RAB10, RAB11A, RAB11B, RAB11FIP2, RAB12, RAB14,
RAB18, RAB1A, RAB1B, RAB20, RAB21, RAB22A, RAB23, RAB24, RAB29, RAB2A, RAB2B, RAB30, RAB33B, RAB35, RAB39A, RAB3GAP1, RAB40C, RAB43, RAB44, RAB5A, RAB5B, RAB5C, RAB5IF, RAB6A, RAB8A,
RAB8B, RABAC1, RABEP1, RABEP2, RABEPK, RABGAP1, RABGEF1, RABGGTA, RABGGTB, RABIF, RABL3, RABL6, RAC1, RAC2, RACGAP1, RACK1, RAD1, RAD17, RAD18, RAD21, RAD23A, RAD23B, RAD50, RAD51, RAD51AP1,
RAD51B, RAD51C, RAD51D, RAD51L3-RFFL, RAD52, RAD54B, RAD54L, RAD54L2, RAD9A, RAD9B, RAE1, RAF1, RAI1, RALA, RALBP1, RALGAPA2, RALGAPB, RALGPS2, RALY, RAMAC, RAN, RANBP1, RANBP10, RANBP2, RANBP3,
RANBP6, RANBP9, RANGAP1, RAP1B, RAP2B, RAP2C, RAPGEF1, RAPGEF6, RARS1, RARS2, RASA1, RASA2, RASAL2, RASAL3, RASGEF1B, RASSF2, RASSF3, RASSF4, RASSF7, RAVER1, RB1, RB1CC1, RBAK, RBBP4, RBBP5,
RBBP6, RBBP7, RBBP8, RBCK1, RBFOX2, RBKS, RBL1, RBL2, RBM10, RBM12, RBM12B, RBM12B-AS1, RBM14, RBM14-RBM4, RBM15, RBM15B, RBM17, RBM18, RBM19, RBM22, RBM25, RBM26, RBM26-AS1, RBM27, RBM28,
RBM3, RBM33, RBM34, RBM38, RBM39, RBM4, RBM41, RBM42, RBM43, RBM45, RBM47, RBM48, RBM5, RBM6, RBM7, RBM8A, RBMX, RBMX2, RBMXL1, RBPJ, RBSN, RBX1, RC3H1, RC3H2, RCAN1,
RCBTB1, RCBTB2, RCC1, RCC1L, RCC2, RCCD1, RCE1, RCHY1, RCN2, RCOR1, RCOR2, RCOR3, RCSD1, RDH10, RDH11, RDH12, RDH13, RDH14, RDX, RECQL, RECQL4, RECQL5, REEP3, REEP4, REEP6
